Organism: Caenorhabditis elegans
Source: Alliance of Genome Resources curated wild-type expression

Genes expressed here (9):
- set-1 (Histone-lysine N-methyltransferase set-1;SET domain-containing protein): (Nematoda Life Stage, in situ reporter) PMID:12119097
- ceh-13 (Homeobox protein ceh-13): (Nematoda Life Stage, in situ reporter) PMID:11820809
- dop-2 (Dopamine receptor 2): (Nematoda Life Stage, in situ reporter) PMID:12887685
- acn-1 (Inactive angiotensin-converting enzyme-related protein): (Nematoda Life Stage, in situ reporter) PMID:14559923
- pam-1 (Puromycin-sensitive aminopeptidase): (Nematoda Life Stage, in situ reporter) PMID:12930831
- cat-2 (Biopterin-dependent aromatic amino acid hydroxylase family profile domain-containing protein;Tyrosine 3-monooxygenase): (Nematoda Life Stage, in situ reporter) PMID:12887685
- ina-1 (Integrin alpha ina-1): (Nematoda Life Stage, in situ reporter) PMID:9247263
- spe-39 (Spermatogenesis-defective protein 39): (Nematoda Life Stage, immunohistochemistry) PMID:14504223
- pry-1 (Axin-like protein pry-1): (Nematoda Life Stage, in situ reporter) PMID:12023307

Further genes annotated to more specific terms (260):
acc-2 ace-1 acr-16 acr-18 angl-1 aqp-8 arl-13 arl-6 arx-7 atp-2 avr-14 B0207.5 bar-1 bas-1 bbs-1 bbs-2 bbs-5 bbs-8 bli-1 bnc-1 bro-1 ccpp-1 cdc-25.2 cdc-25.4 ced-3
ceh-30 ceh-34 che-13 che-2 chn-1 cho-1 chpf-2 cil-7 cki-1 cln-3.1 cnx-1 cog-1 crim-1 csb-1 cul-3 cwn-1 cwp-5 cye-1 cysl-1 daf-19 daf-25 daf-37 dbl-1 ddo-3 dig-1
dmd-3 dmsr-12 dop-4 eat-20 eat-4 efa-6 efhc-1 efn-4 egl-1 egl-15 egl-17 egl-2 egl-46 egl-5 egl-8 elp-1 elt-1 enpp-1 eor-1 etr-1 evl-20 F25H8.16 F49C5.12 flp-12 flp-13
flp-17 flp-19 flp-21 flp-22 flp-3 flp-5 flp-6 flp-8 gar-3 gei-8 glr-2 gly-2 goa-1 gon-1 gpa-1 gsa-1 him-1 him-4 hlh-11 hlh-12 hlh-2 hlh-8 hsp-43 ida-1 ifa-4
ins-2 itr-1 klp-6 lag-2 ldb-1 let-60 let-70 lev-11 lgc-35 lin-11 lin-17 lin-29 lin-3 lin-32 lin-39 lin-44 lnkn-1 lov-1 mab-20 mab-21 mab-23 mab-3 mab-31 mab-5 mab-7
mab-9 madd-2 mapk-15 mcm-3 mec-6 mig-2 mig-5 msp-3 nck-1 ncs-4 nhr-153 nhr-206 nhr-207 nhr-208 nhr-60 nhr-67 nlg-1 nlp-14 nlp-8 nob-1 nphp-1 nphp-2 nphp-4 npr-10 ntc-1
ntr-1 ntr-2 osm-12 osm-3 osm-5 osm-6 osm-9 pag-3 pax-3 pck-1 pdf-1 pes-8 pezo-1 pkc-1 pkd-2 plc-3 plx-1 plx-2 pop-1 pqn-41 pros-1 ptc-3 R01E6.5 rabs-5 ram-5
rbx-1 rcan-1 rgba-1 rig-6 rme-4 rnt-1 seb-3 sek-1 ser-1 ser-2 set-16 shl-1 sid-2 sin-3 smc-4 smp-1 smp-2 snf-11 sop-3 sorb-1 sphk-1 sra-1 sra-14 sra-6 srab-8
srd-1 srd-32 srg-5 srh-11 srh-210 srh-270 srh-71 srj-21 srj-22 srj-27 srj-38 srr-1 srr-7 srsx-18 srw-97 srx-45 stam-1 sti-1 sto-3 swd-2.2 swm-1 tba-6 tba-9 tbb-4 ten-1
tni-3 top-1 tph-1 trak-1 trf-1 try-5 ttll-11 unc-103 unc-130 unc-17 unc-25 unc-27 unc-29 unc-31 unc-38 unc-40 unc-43 unc-45 unc-46 unc-47 unc-5 unc-53 unc-55 unc-59 unc-6
unc-62 unc-63 unc-68 unc-7 unc-73 unc-86 wrm-1 Y39B6A.9 yif-1 zmp-1

Structure: male-specific anatomical entity
cells or anatomical parts specific to the male sex
Identifier: WBbt:0005757
Parent terms: is a Sex specific entity; part of male
Child terms with annotated genes: PVZ (2); PVY (3); PVX (5); PVV (4); PGA (1); PDC (5); DVF (1); DVE (1); CEM (35); CP neuron (14); copulatory spicule (55); postcloacal sensillum (17); cloaca (23); diagonal muscle (32); proctodeum (10); CA neuron (4); hook hypodermis (3); gubernacular muscle (18); longitudinal male muscle (11); oblique male muscle (18); male tail seam cell (2); se_male (1); hook sensillum (35); ray precursor cell (8); ray (108); P11.pa (2); P11.paa (2); P11.pap (2); P11.pp (3); P11.ppa (3); M.dlpa male (1); M.drpa male (1); EF neuron (4); PVU (1); PVS (1); hyp13 (2); hyp7 syncytium male (2); male gonadal cell (47); sex myoblast (15); male genital (2); MCM (2); PHD (1)
